# REACTOME_HEMOSTASIS

Organism: Mus musculus
Source: MSigDB 2026.2.Mm, Reactome pathways

Hemostasis

Members (630):
Tuba3a, Prkg1, H3f3b, Rhog, Glg1, Pde1a, Ighv11-2, Kif1b, Ppp2r1b, Selp, Cyb5r1, Prkar2b, Gnai2, Adra2a, Gnai1, Igkv18-36, Plat, Slc8a3, Kif23, Tbxa2r, Itgal, Dock2, Jmjd1c, Stx4a, Nos2,
Adra2b, Ighv1-18, Ighv1-69, Tmx3, Igkv1-131, H3f3a, Cxadr, Angpt2, Kif20b, Kif19a, Pdpk1, Cdc37l1, Atp2a2, H3c6, Ptpn11, Grb2, Ighv14-4, Pde10a, Itgav, Gata3, Itpk1, Ighv1-80, F10, Vps45, Crk,
Zfpm2, Ptk2, Thbd, F11r, Slc7a11, Ly6g6f, Tubb4a, Clec1b, Gata4, Ighv8-2, Vcl, Zfpm1, Actn1, Ehd1, Spn, Ighv1-78, Rab27b, Nhlrc2, F9, Vegfd, Kif16b, Gp1bb, Tek, Ppp2ca, Cd109,
Igf2, Pcyox1l, Slc7a5, Ighv1-54, Kif9, F3, Ighv1-71, Slc7a8, Slc7a10, Gnaq, F2rl3, Klc1, Fgb, Jam3, Kif3c, Jam2, Prkcb, Tubb1, Vegfc, Ppp2r5a, Dgki, Pecam1, Apbb1ip, Plaur, Adamts13,
Gpc3, Trpc7, Ighv1-7, Tuba1b, Gng7, Prkar1b, Kif1c, Pla2g4a, Sh2b3, Gna14, H3c8, Tnfrsf10b, Gnb4, Flna, Ighv1-82, Tgfb3, Ighv1-55, Slc8a1, Calm2, Grb14, Cav1, Mag, Kif26a, Ighv1-16, Rad51b,
F13a1, Gata1, Dock6, Igll1, Sdc4, F12, Trem1, H3c14, Dok2, Serpind1, Ighv3-4, Esam, Plau, Timp1, Igha, Arrb2, Kif2b, Pde9a, Agrn, Mapk14, Mmp1b, Mif, Trpc6, Cdc42, Plcg2,
Cd63, Gnb2, Dgkb, Klc4, Abcc4, Orm2, Ighv1-12, Bsg, Pik3r3, Slc7a9, H3c1, Tubb2a, Egf, Tagln2, Lamp2, Actg1, Prkar1a, Gpc1, Ighv1-85, Igkv12-98, Gna13, Chid1, Itgam, Dgkz, Serpine2,
Anxa2, Dgkd, Itga6, Daglb, Itga5, Angpt4, Igkv2-137, Calm1, Ighv5-2, Ighv1-52, Habp4, Tln1, Mafg, Kif15, Serpina5, Rbsn, Serpinb8, Col1a2, Pik3r1, Dock7, Yes1, Gpc6, H3c3, Hrg, Olr1,
Slc16a3, Ptpn1, Pik3cb, Ano6, Shc1, Clec3b, Ighv1-26, Scg3, Cd36, Ighv5-12, Cd44, Prkcd, Serpinb6a, Klkb1, P2ry12, Ighv1-84, Igkv17-121, Ighv12-3, Itgb1, Rasgrp2, Orm3, Alb, Vav3, Gp9, Tex264,
Irag1, Lefty2, Abhd12, Ano5, Ighv8-5, Pdgfa, Fyn, Dock9, Fam3c, Jaml, Igkv1-35, Kif3b, Ighv1-39, Iglc1, Vav2, Ighv3-6, F2rl2, Pdpn, Src, Cyrib, Rad51c, Ighv8-8, Ighv8-13, Itgb3, P2rx2,
P2rx1, Ighv1-67, Vegfb, F2, Actn4, Rhoa, Gnat3, Kif20a, Ighv1-49, Aplp2, Proc, Kif13b, Trpc3, Fgr, Nos3, Kif21b, Atp2b3, Gpc2, Gnb1, Phactr2, Ighv5-12-4, Syk, Pik3r5, Ighv1-34, Selplg,
Wdr1, Dgkh, Gngt1, Cenpe, Mapk3, Kras, Hdac1, Pik3cg, Gna12, Ighv1-22, Kif18b, Igkv1-135, P2rx5, Arrb1, Proz, Kif26b, Ehd2, Gpc4, H3c11, Itga3, Pros1, Gng12, Ppp2r5e, Fn1, Ighv14-1,
Igkv1-133, Akap1, Tuba1c, H3c13, Ighv4-1, Gng3, Gng13, Serpinc1, Igkv11-125, Kif3a, Gnai3, P2rx4, Tgfb1, Ighv1-81, Jak2, Srgn, Ighv1-63, Gas6, Itga2b, Itga4, Tubb4b, H3c4, Kif5a, Maff, Itpr2,
Vti1b, Vav1, Endod1, Slc16a8, Ighv1-62-2, Fcer1g, Apob, Kifc1, Ighv1-74, Ighv1-31, F13b, Vegfa, Dock4, P2rx3, Ighv8-6, Kdm1a, Cd48, Mertk, Gngt2, Igkv20-101-2, Rarres2, Ighv1-23, Pde5a, Sdc3, Fermt3,
P2rx6, Gata5, Ak3, Pik3r6, Prkch, Tuba1a, Pik3ca, Kif2a, Ighv1-37, Ighv14-2, H3c10, Dock5, Rapgef3, Ighv8-9, Epcam, F7, Ighv5-6, Dgka, Itih3, Dgkq, Cfd, Sos1, Procr, Spp2, Mafk,
Itih4, F2r, Lrp8, Igkv13-85, Gata6, Ighv3-1, Slc8a2, Gng5, Ppil2, Mfn1, Ighv1-11, Atp2a3, Pf4, Pdgfb, Ehd3, Itgax, Calm3, Kif22, Itpr1, Rac2, Ighv1-62-3, Ighv1-5, Ighv3-5, H3c7, Kif21a,
Kif28, Gng10, Apoa1, Ighv1-59, Prkacb, Fgg, Lhfpl2, Mmrn1, Qsox1, Sh2b1, Tubal3, Kifap3, Ighv1-4, Rap1a, Maged2, Rac1, Gna11, Ighv1-75, Abhd6, Psap, Tuba4a, Fga, Ighv5-4, Adra2c, Ighv1-9,
Akap10, Mfn2, Kif5b, Sirpa, Ighv1-61, Bcar1, Rapgef4, Timp3, Atp2b2, Ighv1-56, Stxbp2, Hmg20b, Ighv5-16, Tor4a, Gata2, Gng4, Ighv1-58, Pde1b, Kif27, Atp1b1, Ighv5-9, Iglc2, Ctsw, Kif11, Ywhaz,
Ighv1-47, Apoh, Ighv1-24, Ola1, Ighv8-12, Ighv1-20, H3c2, Gnb5, Ppp2r1a, H3c15, Mgll, Gnb3, Ptpn6, F11, Stxbp3, Sccpdh, Cbx5, Islr, Serpinf2, Sdc1, Ighv1-42, Inpp5d, Ighv1-64, Plg, Ighv5-9-1,
Rab5a, Angpt1, Kif2c, Tuba8, Gp1ba, Ighv11-1, Gng11, P2rx7, Nos1, Dock10, Vwf, Kifc5b, Atp1b3, P2ry1, Tubb3, Gp5, Jchain, Brpf3, Ighv1-43, Tubb6, Kif1a, Ighv8-11, Ighv3-8, Sytl4, Atp1b2,
Gnas, Cd74, Serping1, Lck, Pcdh7, Gp6, Ighv15-2, Ppp2r5c, Ighv14-3, A2m, Ighv1-76, Sri, Kif12, Actn2, Akt1, Gng2, Atp2a1, Gtpbp2, Pik3r2, Dagla, Pafah2, Dock8, F5, Hras, Prtn3,
Igkv1-132, Ppp2r5b, Ighv1-50, Ighv3-3, Rap1b, Ighv1-53, Dock11, Kif6, Ecm1, Gm45837, App, Ppp2r5d, Gpc5, Serpina1c, Serpinb2, Anxa5, Ighv1-66, Ighv1-36, Pde11a, Rasgrp1, Cd9, Lat, Tgfb2, Hgf, Mapk1,
Fcamr, Serpine1, Prkce, Cd177, Dock1, Aldoa, Grb7, Dgke, Aamp, Slc7a7, Serpina3n, Rhob, Lyn, Sdc2, Clu, Igkv15-103, Itpr3, Lgals3bp, Prkcq, Csk, Ppbp, Ighv1-77, Ighv1-72, Mpig6b, F8,
Cd244a, Igkv8-21, Igkv13-84, Kng2, Igkv2-109, Trf, Klc3, Sh2b2, S100a10, Orm1, Tubb2b, Slc16a1, Dgkg, Gng8, Smpd1, Serpina10, Lcp2, A1bg, Atp2b4, Prkaca, Tuba3b, Cd47, Sell, Rcor1, Prkcg,
Kif4, Sele, Phf21a, Ighv1-15, Plek, Dgkk, Sod1, Ceacam1, Ptgir, Ahsg, Kif18a, Klc2, Ppia, Tmsb4x, Sparc, Atp2b1, Ighv1-19, Lefty1, Ppp2cb, Apool, Kifc2, Slc7a6, Igf1, Tfpi, Raf1,
Slc3a2, Ighv8-4, Plcg1, Thbs1, Racgap1

Exact source: R-MMU-109582
